Organism: Homo sapiens
Source: Enrichr library Jensen DISEASES
Set type: genes associated with a disease
Resource: http://diseases.jensenlab.org/

Genes (22):
RHOXF2B HSFY1 DAZ4 TSSK3 RHOXF2 HSA-MIR-509-5P HSA-MIR-513A-5P TSSK4 USP9Y SRY TMPO OR2W3 BOLL DDX3Y FANK1 RBMY1D RBMY1A1 DAZ3 SPATC1 HSFY2 PYGO2 TSSK6

Set: Oligospermia
